Organism: Homo sapiens
Source: Enrichr library Epigenomics Roadmap HM ChIP-seq
Set type: genes marked by a histone modification in a cell type, from ChIP-seq
Resource: http://www.roadmapepigenomics.org/

Genes (522):
A1BG, ABCA17P, ABCA3, ACOXL, ACY3, ADCYAP1, ADRA1D, ADRB1, ADRB3, AGER, AKR1D1, ALDH1A2, AMDHD2, ANGPTL7, ANKRD63, AOC2, ARHGAP39, ASCL1, ASCL2, ATP6V1C2, B3GALT5, B3GNT4, BAAT, BAHCC1, BARHL2,
BARX1, BATF3, BEAN1, BHLHE23, BMI1, BMP6, BMP8A, BMP8B, BNC1, BNIPL, BRD4, BST2, C1QL2, CALML4, CAMK2B, CASP2, CATSPER2, CBLN4, CBY3, CD24, CDK10, CDK5R2, CDR1, CHML, CIDEB,
CITED1, CLDN15, CLDN22, CNTF, CNTFR, COL2A1, COL9A2, COLEC12, COMMD3-BMI1, COXFA4L2, CPEB1, CPNE5, CRIP1, CRLF1, CRYBA2, CTRL, CTXN1, CXCL16, CYB561D1, CYP26B1, CYP4F11, CYP4F12, CYP4F2, DBX1, DDI2,
DGKQ, DHX40, DIO3, DLX3, DLX4, DMRT3, DNAJB7, DNASE1, DOK6, DPH3, DPH3P1, DPP6, DQX1, DUOX2, DUOXA2, EBF4, EGR2, EIF4E, ELAVL3, ELFN1, ELFN2, ESYT3, F3, FAM163A, FAM43B,
FAM89A, FBRS, FCER1G, FEZF2, FGF4, FHDC1, FIGLA, FOXA2, FOXB2, FOXE1, FOXO3, FOXP2, FOXQ1, FREM3, FRG1, FTCD, FZD9, GABBR2, GATA5, GBX2, GCGR, GHSR, GJA3, GJB2, GJB6,
GLIS2, GLS2, GNAS, GNB3, GP1BA, GP1BB, GPR146, GPR21, GPR26, GPR50, GREB1L, GREM1, GRID1, GRIK3, GRP, GSC2, GSG1L, GSX1, GSX2, GUCY2D, HELT, HES2, HOTAIR, HOXC10, HOXC11,
HOXD1, HOXD13, HOXD9, HPCAL1, HR, HRK, HS3ST5, HS3ST6, HSF4, HSH2D, HSP90AB1, HSP90AB3P, HTR1A, HYAL1, IGFBP7, IHH, IKBKG, INHBB, IPO4, IRX4, ITGAE, ITPRIP, JMJD8, KCNA4, KCNA5,
KCNC1, KCND3, KCNF1, KCNH3, KCNK9, KCNQ1OT1, KCNV2, KIAA1671, KIF26B, KIR2DL1, KIR2DL2, KIR2DL3, KIR2DL4, KIR2DL5A, KIR2DL5B, KIR2DP1, KIR2DS1, KIR2DS2, KIR2DS3, KIR2DS4, KIR2DS5, KIR3DL1, KIR3DL2, KIR3DL3, KIR3DP1,
KIR3DS1, KLF14, KLHL29, KLHL35, LAMB1, LAT, LBX1, LENEP, LGI3, LHX1, LHX9, LIMD1, LMX1A, LONRF3, LRFN1, LRP2BP, LRRC24, LRRC37A, LRRC37A2, LRRC37A3, LRRC37B, LRRK1, LRRTM1, LTB4R, LTBP2,
MAL, MAMDC4, MAMLD1, MAP6, MARVELD2, MCM9, MCOLN3, MDGA1, MDP1, MGAT5, MIR101-1, MIR101-2, MIR103A1, MIR103A2, MIR106A, MIR107, MIR10B, MIR1231, MIR124-2, MIR1249, MIR130A, MIR135A2, MIR137, MIR138-1, MIR140,
MIR183, MIR186, MIR187, MIR18B, MIR193A, MIR19B2, MIR205, MIR20B, MIR221, MIR222, MIR25, MIR26A2, MIR26B, MIR296, MIR302D, MIR3064, MIR30E, MIR328, MIR331, MIR34A, MIR363, MIR367, MIR374B, MIR421, MIR671,
MIR877, MIR92A2, MIR93, MIR96, MIRLET7A1, MIRLET7F1, MKRN3, MPHOSPH9, MRPS18C, MSMP, MSX2, MT1X, MT2A, MUSTN1, MVP, NDRG4, NEFH, NELL1, NFIC, NFIX, NKX2-3, NKX2-4, NKX2-6, NKX6-2, NME3,
NOTUM, NPAS2, NPFF, NPTX1, NR2E1, NRG1, NSMCE4A, NSUN7, NT5C1A, NTN1, NTSR1, NUDT13, OR10H1, OR10H2, OR10H5, OR4C3, OTOP2, P2RY12, PARP6, PAX1, PCDHB3, PCDHB5, PCDHGA11, PCDHGA8, PCDHGA9,
PCDHGB8P, PCDHGC5, PCP4L1, PCSK6, PDE10A, PENK, PGBD5, PGM5, PHLPP2, PHOX2A, PHOX2B, PIK3C2A, PIK3C2B, PITX1, PLAC8L1, PLXNA2, PLXNA4, PLXNC1, PLXND1, PODXL2, POLR2C, POU4F3, PPBP, PPP1R14C, PPP1R15B,
PPP1R3B, PPP1R3G, PPP2R2D, PRDM13, PRDM16, PRPH, PRRT4, PRSS53, PRTG, PSPN, PTGDR, PTP4A3, PTPRCAP, QRFP, R3HDM2, RAI1, RANBP2, RASGRF2, RASL10A, RBFOX1, RBM20, RBMXL2, RDH5, RIBC2, RNF130,
ROBO3, RPS15A, RSPO1, RSPO3, SAMD11, SAMD5, SATB2, SCGB1C1, SCGB1C2, SCGB3A1, SEMA4D, SENP2, SETMAR, SGPP2, SH3RF3, SHANK2, SHE, SKOR1, SLC10A4, SLC1A2, SLC24A2, SLC30A4, SLC35D3, SLC35G3, SLC35G4,
SLC35G5, SLC35G6, SLC6A11, SLC6A17, SLC6A4, SLC6A5, SLC6A7, SLC9A3, SLIT2, SMC1B, SNORA62, SNORA64, SNORD32A, SNORD33, SNORD34, SNURF, SNX16, SNX18, SNX32, SORBS3, SORCS3, SOWAHA, SOX14, SOX17, SOX18,
SOX7, SOX8, SP5, SPTBN2, ST8SIA6, STAC2, SV2C, SYCE1L, TACSTD2, TAF10, TAPBPL, TAS2R3, TBC1D30, TBX4, TBX5, TET3, TFAP2A, TFAP2B, TIAM2, TLX2, TMEM176A, TMEM176B, TMEM185B, TMEM200C, TMEM218,
TMEM233, TNRC6C, TRADD, TRAK1, TRH, TRIM67, TRIM7, TRIML2, TSPAN11, TSSK4, TULP4, TWIST2, TYMP, UBE2QL1, UCN, UPB1, USP54, USP9Y, UTF1, UTP14A, UTP14C, UTRN, VGLL2, VIPR2, VPS29,
VSIG2, VSX1, VWC2, WDR36, WLS, WNT10A, WNT10B, WNT2, WNT3A, WNT6, WRAP53, XIST, YAF2, YJEFN3, YY2, ZBED6, ZBTB7C, ZC3H10, ZGLP1, ZMYND15, ZNF107, ZNF117, ZNF208, ZNF248, ZNF280D,
ZNF486, ZNF490, ZNF506, ZNF595, ZNF608, ZNF609, ZNF654, ZNF679, ZNF708, ZNF716, ZNF718, ZNF722, ZNF726, ZNF728, ZNF729, ZNF732, ZNF735, ZNF90, ZNF91, ZNF99, ZRANB1, ZSCAN10

Gene list: H3K36me3 H1
